Organism: Drosophila melanogaster
Source: FlyEnrichr library GO Biological Process GeneRIF
Set type: genes linked to the term through PubMed papers that mention both

Genes (15):
- MED22 (Mediator complex subunit 22)
- slmb (supernumerary limbs)
- Cds (CDP-diacylglycerol synthase)
- bb8 (big bubble 8)
- knon (knotted onions)
- Duba (Deubiquitinating enzyme A)
- Tudor-SN (Tudor staphylococcal nuclease)
- ProtB (Protamine B)
- SAK (Sak kinase)
- Mst77F (Male-specific transcript 77F)
- DCTN2-p50 (Dynactin 2, p50 subunit)
- Act5C (Actin 5C)
- Mip (Myoinhibiting peptide precursor)
- topi (matotopetli)
- heph (hephaestus)

Gene list: spermatid differentiation (GO:0048515)
